Organism: Homo sapiens
Source: Human Protein Atlas

Genes (66):
- ACTC1 (actin alpha cardiac muscle 1)
- ACTG2 (actin gamma 2, smooth muscle)
- ADGRL3 (adhesion G protein-coupled receptor L3)
- AHNAK2 (AHNAK nucleoprotein 2)
- ALDH1B1 (aldehyde dehydrogenase 1 family member B1)
- ASPN (asporin)
- CASQ2 (calsequestrin 2)
- CGREF1 (cell growth regulator with EF-hand domain 1)
- CNN1 (calponin 1)
- COL8A1 (collagen type VIII alpha 1 chain)
- COMP (cartilage oligomeric matrix protein)
- CPE (carboxypeptidase E)
- CRLF1 (cytokine receptor like factor 1)
- CSDC2 (cold shock domain containing C2)
- DCN (decorin)
- DES (desmin)
- EDIL3 (EGF like and discoidin domains 3)
- FAT3 (FAT atypical cadherin 3)
- FGF14 (fibroblast growth factor 14)
- FLNC (filamin C)
- FN1 (fibronectin 1)
- GDF6 (growth differentiation factor 6)
- GPC3 (glypican 3)
- GREM1 (gremlin 1, DAN family BMP antagonist)
- GREM2 (gremlin 2, DAN family BMP antagonist)
- HSPB3 (heat shock protein family B (small) member 3)
- HSPB6 (heat shock protein family B (small) member 6)
- HSPB7 (heat shock protein family B (small) member 7)
- ITGBL1 (integrin subunit beta like 1)
- JPH2 (junctophilin 2)
- KCNMB1 (potassium calcium-activated channel subfamily M regulatory beta subunit 1)
- KCNS2 (potassium voltage-gated channel modifier subfamily S member 2)
- KLHL30 (kelch like family member 30)
- LDB3 (LIM domain binding 3)
- LEFTY2 (left-right determination factor 2)
- LEP (leptin)
- LMO3 (LIM domain only 3)
- LRRN4CL (LRRN4 C-terminal like)
- MAOB (monoamine oxidase B)
- MGP (matrix Gla protein)
- MKX (mohawk homeobox)
- MN1 (MN1 proto-oncogene, transcriptional regulator)
- MYOCD (myocardin)
- NALCN (sodium leak channel, non-selective)
- NCS1 (neuronal calcium sensor 1)
- NGEF (neuronal guanine nucleotide exchange factor)
- OGN (osteoglycin)
- OSR1 (odd-skipped related transcription factor 1)
- OSR2 (odd-skipped related transciption factor 2)
- PCYT1B (phosphate cytidylyltransferase 1B, choline)
- PDZRN4 (PDZ domain containing ring finger 4)
- PLN (phospholamban)
- PODN (podocan)
- PPFIA2 (PPFI scaffold protein A2)
- PRIMA1 (proline rich membrane anchor 1)
- PTGIS (prostaglandin I2 synthase)
- RSPO1 (R-spondin 1)
- RSPO3 (R-spondin 3)
- SCRG1 (stimulator of chondrogenesis 1)
- SGCA (sarcoglycan alpha)
- SMOC2 (SPARC related modular calcium binding 2)
- SPEG (striated muscle enriched protein kinase)
- SULF1 (sulfatase 1)
- SYNPO2L (synaptopodin 2 like)
- TENT5B (terminal nucleotidyltransferase 5B)
- TRPC4 (transient receptor potential cation channel subfamily C member 4)

Gene class: Spleen - Smooth muscle cells (cell type enriched in tissue)
